hsa-miR-28-3p
Homo sapiens, Harmonizome dataset TargetScan Predicted Conserved microRNA Targets

Link: http://www.targetscan.org/cgi-bin/targetscan/vert_70/targetscan.cgi?mirg=hsa-miR-28-3p
Set type: microRNA
Association: target gene-microRNA associations predicted using conserved miRNA seed sequences
Measurement: association by computational motif search

Genes (130):
PARP8, FUBP3, CEP44, CACNA1G, RNF216, RNF168, BCAP29, SETX, HMBOX1, LUZP2, DPP8, ZNF608, UNKL, ZFP91, G3BP2, STXBP4, RBMS1, INPP5E, GOPC, FAF2, SLC5A3, ARF6, PPM1A, TSC1, COXFA4L3,
EFEMP1, FOXO3, TRIM2, FAM168B, NR3C2, YWHAH, MARCHF6, GTF3C2, PAFAH1B2, ARK2C, TRAF3, TRPC3, PRPF19, MTURN, PRR14, RASL12, NEUROG2, ASH1L, LMO7, IGF1R, ARMCX3, DLL4, AHCYL2, ADNP, ARX,
ZC3H7B, GPR85, ABHD2, RAD51D, EIF4H, DDX42, IRX2, SPRED1, ZBTB7B, NAV2, STX6, ZNF704, AMMECR1, TMEM167B, VSTM2B, FOXE1, BHLHE41, PPP4R4, KYNU, PEA15, DTNA, SENP2, CDH6, LMO3, BRD3,
CCSER2, FOS, CHP1, MSR1, RBBP4, ENC1, CR1, EMP1, SLC24A2, UBN1, NPTN, SOWAHC, MEX3A, PRRC2C, CERS6, SPTBN1, DYRK1A, CELF2, CCER1, ZIC1, KPNA4, RASGEF1A, LMO4, ATXN7, MATR3,
SRSF1, SPRY3, MCTS1, MGA, BCL11A, PHF8, ATXN1, FBXO48, RUNX1T1, AAK1, SLC23A2, TRPS1, ANTXR2, LIN54, SIRPB2, PTPN14, PRICKLE2, ADAM12, ZC3H12C, MNT, FOXN3, ZDHHC17, FOXP2, ERCC4, BNC2,
MCTP2, TRAF6, KDM5A, CTC1, KIAA0408
